Transcription factor: STAT4 (signal transducer and activator of transcription 4)
Species: Homo sapiens
Database: ChEA3 tissue library, endocrine glands
Content: genes co-expressed with the factor in samples of this tissue

Co-expressed genes (300):
IRAG2, TRAV8-3, ILK, SLC24A3, RP11-214K3.25, LCP2, CRISPLD1, RUFY1, FYB1, GJA5, NOD2, CARD11, PAPSS1, BATF, AGAP2, BANK1, SH2D2A, OR1R1, TUBA8, LGALS12, RP1-302G2.5, FAR2, C11orf21, BLVRA, PIK3R6,
MYL12A, ITGA6, XCL1, XCL2, GSTM5, SLC29A3, SLC37A1, PDLIM7, MFNG, RP11-632K20.2, CD69, BTK, WIPF1, NCR3, CORO1A, GPSM3, CD40LG, AL078584.1, RPL29P23, SUN2, ARID5A, SLC2A9, CTD-2545M3.6, TAP1, ARHGDIB,
FERMT3, TRAC, UBA3, RP11-486O13.5, SELP, CD9, RP11-432I13.6, SLAMF6, SLC9A9, TSPAN2, SPNS3, CCDC192, SULT1A4, ATP2C1, CALHM6, MARK1, CNTNAP3P5, GLYATL1P1, RAI2, RSU1, SH3BP1, TNF, BIN2, ARHGEF25, AKR1C7P,
DNAAF3, SLC22A16, TSPAN33, RP11-798K23.5, PTCRA, ABHD16A, RBPMS2, SASH3, TRBV7-3, ACTR3, CTSG, MSL3, CMTM2, ANG, KIFAP3, RASGRP2, PLEK, RP11-402P6.15, C3orf80, TSPAN32, RP11-142C4.5, TRAV8-5, SULF2, GLRA4, OS9,
TREML4, SPDYE4, GP1BA, RP11-122L4.2, RAB33A, MICAL1, SNX20, MROH5, LINC02694, PDLIM1P1, RGS18, GP1BB, TREML1, FHL1, MFAP3L, CGB3, GPN1, LMNTD2, GP9, PPBP, SUGT1P1, PF4, CTBP2P6, LY6G6F, CLEC1B,
NAT8B, OR14L1, RP1-97D16.1, PSMB8, CST7, PROK2, PDLIM1, CDK2AP1, DOK3, TRGV6, SELPLG, RP11-690C23.3, BRIX1P1, CRYGD, RP11-346M5.1, TMEM176B, RP4-620F22.3, RP5-1055C14.6, TRBV7-4, TBXAS1, P2RX1, C1QTNF3-AMACR, SLFN14, AC004837.3, ANKRD30BP3,
RP11-885B4.2, PROS2P, RP11-58H15.3, RP11-707G14.8, RP11-208C17.4, SEPTIN7, APOBEC3H, SLC35D3, BPIFB3, TRBV8-2, RAP1B, LTA, CMTM5, ICAM2, PF4V1, BIN2P1, CRYGEP, MYL12BP3, FXYD6P1, RP11-249L21.4, CTD-2514C3.1, VAMP4, CMTM6, RP11-435I10.3, RRN3P2,
LEFTY1, CD1D, CHRND, PPBPP2, KRTAP5-2, MPIG6B, CRYGFP, CPNE5, CD244, RAP1BP3, ITGAL, RAP1BP1, MYOT, LY6G6D, SNRPGP3, FAM86GP, DAPP1, TTLL1, RP11-452J6.2, RASAL3, FGR, TUBAL3, FAM81B, ACTBP12, CLIC4P3,
DAMA-236L13.19, DYNLT5, AC068279.3, IGKJ4, ANKRD26P1, BAG3, PRUNE1P1, MIPEP, SERPINB1, RP11-434D12.1, VWFP1, HCST, XIRP2, RP11-589F5.4, ARHGAP15, IGKJ1, RPL7P4, BBOF1, GSTM2P1, L3MBTL3, ACTP1, TM6SF1, RPL35AP15, DUSP22, EFS,
PPP1R9B, RP1-95L4.4, RP11-467M13.2, RP11-680G24.1, IGKJ2, SMAD1, TRIM40, LYPLA1P3, ARPC5, AC241585.1, RP11-151G12.2, PTPN22, LCN2, MYH1, ITGA2B, RP11-690C23.5, RP11-347C12.8, RP11-1223D19.1, ARPC2, NAA80, NEURL4, LIAT1, BRINP3, PGBDF, TBC1D2B,
RSU1P1, RP11-578F21.9, NHP2P2, RAB27B, HCAR2, SPIN2B, TMSB4X, TMEM62, MYL6, RPL30P15, CD96, SPX, JAG2, TMEM43, SMPDL3B, P3H3, ZNF572, RSPO2, RP11-320A16.1, BIN2P2, RPL12P6, RP11-747H12.5, RP11-139G7.1, CYP2F2P, MBOAT2,
ST13P6, SVIL, MMP23A, PSMA6P2, MYBPH, HTR2A, RP5-1132H15.2, CTD-2244C20.1, C8orf48, CADM3, VAMP8, WDR1, ZBTB45P1, RP11-508N22.9, KCNQ4, ACSL5, TTC5, FCER1A, EFHC2, PRICKLE1, RAP1BP2, MYL4, PCOLCE, TGFB1I1, DDX6P2
